regulation of gliogenesis
Macaca mulatta, Gene Ontology annotations

Any process that modulates the frequency, rate or extent of gliogenesis, the formation of mature glia.

Identifier: GO:0014013
Parent terms: is a regulation of neurogenesis
Regulates: regulates gliogenesis
Child terms with annotated genes: negative regulation of gliogenesis (14); positive regulation of gliogenesis (21)
Aspect: biological process
Evidence codes: IBA biological aspect of ancestor

Genes annotated directly (1):
- NF2 (NF2, moesin-ezrin-radixin like (MERLIN) tumor suppressor): involved in, IBA

Further genes annotated to more specific terms (33):
- SERPINE2 (serpin family E member 2)
- PLAG1 (PLAG1 zinc finger)
- EGR2 (early growth response 2)
- SOX11 (SRY-box transcription factor 11)
- TENM4 (teneurin transmembrane protein 4)
- TNFRSF1B (TNF receptor superfamily member 1B)
- TNF (tumor necrosis factor)
- ATOH1 (atonal bHLH transcription factor 1)
- NOG (noggin)
- IL6 (interleukin 6)
- BIN1 (bridging integrator 1)
- MDK (midkine)
- DAAM2 (dishevelled associated activator of morphogenesis 2)
- TMEM98 (transmembrane protein 98)
- LDLR (low density lipoprotein receptor)
- CNTFR (ciliary neurotrophic factor receptor)
- F2 (coagulation factor II, thrombin)
- QKI (QKI, KH domain containing RNA binding)
- NR1D1 (nuclear receptor subfamily 1 group D member 1)
- LRP2 (LDL receptor related protein 2)
- PTN (pleiotrophin)
- SOX8 (SRY-box transcription factor 8)
- IL1B (interleukin 1 beta)
- ZNF365 (zinc finger protein 365)
- PRKCI (protein kinase C iota)
- TGFB1 (transforming growth factor beta 1)
- TREM2 (triggering receptor expressed on myeloid cells 2)
- HES1 (hes family bHLH transcription factor 1)
- SOX10 (SRY-box transcription factor 10)
- GDPD2 (glycerophosphodiester phosphodiesterase domain containing 2)
- PRKCH (protein kinase C eta)
- HES5 (hes family bHLH transcription factor 5)
- NOTCH1 (notch receptor 1)
